Neuroblasts, Ventricle
Mus musculus, singleCellBase

Papers: Single-Cell Transcriptomics and Fate Mapping of Ependymal Cells Reveals an Absence of Neural Stem Cell Function
Tissue: Ventricle

Markers, PMID 29727663 (1):
Dcx
